Gene set: TSPAN6
Species: Homo sapiens
Database: Enrichr library BioPlex 2017
Set type: proteins that physically interact with the named protein or belong to its complex
Resource: http://bioplex.hms.harvard.edu/

Genes (12):
TNFRSF17 ASIC4 VNN2 EVA1C LYPD4 GPR141 CLEC5A TMEM185A LRRTM1 SERPINA12 CDC50B CDS1
